# nitrate

Organism: Homo sapiens
Source: DSigDB
Evidence: text mining of abstracts

Genes named with it (152):
- INS: PMID 22468731, 22248502, 20489689, 22078763, 20638685, 21765367
- LPO: PMID 22434701, 22434701, 25051682, 23031518, 23311786
- IL27: PMID 21465278, 23943655, 23990384, 23990384, 23344231, 22901832
- ACKR5: PMID 22510590, 21400122, 20357375, 20357375, 19883672, 22753638
- HSD17B6: PMID 21265775, 23687275, 23022570, 23439773, 22066798, 23880299
- NFKB2: PMID 23677724, 23275307, 21256849, 20593161, 22510463
- TRAPPC9: PMID 22467177, 25079412, 21090302, 24252185, 23302684, 25079419
- CYGB: PMID 23596058, 21327803, 20622453, 20307264, 22451104, 24486197
- WDTC1: PMID 22790675, 21284982, 23806384, 22622462, 19737869, 21841031
- AKR1B1: PMID 22629373, 23683835, 22143993, 24311779, 24667144, 23194183
- PTCHD3: PMID 23231455, 22645333, 21904872, 24084651, 23977227, 24572366
- NR4A3: PMID 22466584, 23837490, 22976944, 24813016, 21791229, 23323419
- SMC3: PMID 22673399, 24355316, 22006507, 20440643, 20369562, 21644150
- PLXNA3: PMID 22535365, 24067644, 22519101, 24412478, 22451350, 19660846
- KSR1: PMID 21398503, 24724472, 19666811, 22798649, 20400665, 24068284
- LEP: PMID 22808220, 20644006, 20826994, 22683098, 21300354, 22142627
- NONO: PMID 20214896, 21057315, 22040142, 21932058, 22622462, 20659230
- LNPEP: PMID 21872622, 19937393, 23183255, 22510590, 24488274, 20935089
- TNF: PMID 20357221, 21489584, 22030145, 20638685, 22703762, 22705410
- PTGS1: PMID 20097072, 21699462, 20924284, 22521214, 22521214, 24269248
- PDE5A: PMID 21621083, 23784679, 20590606, 23634714, 21695639, 21477871
- NOS3: PMID 22720874, 20006999, 21113489, 20553994, 24978607, 23441627
- MUC7: PMID 22720552, 22988618, 22720555, 23820008, 23923792, 23798097
- ATN1: PMID 22343413, 21265777, 20622453, 24142248, 24214949, 22038092
- VWF (von Willebrand factor): PMID 23516583, 25020594, 22533684, 22250756, 23646463, 23231781
- BBS9: PMID 21967717, 22164967, 22386465, 22851191, 21229766, 22695882
- IL10: PMID 21091779, 22187853, 21400122, 21713382, 23247127, 23247127
- ALDH1B1: PMID 23670666, 21506955, 21081219, 22298019, 22298019, 23352691
- RDX: PMID 23598216, 23215531, 22614581, 22497284, 23141709, 24090362
- ARCN1: PMID 21555867, 20872566, 21118175, 23078274, 20500811
- TBX1: PMID 22159044, 20929250, 20378120, 21324726, 24938204, 24321490
- LGALS13: PMID 20882410, 23825376, 19767358, 23243095, 24419224
- IGLL1: PMID 20364238, 21738937, 23717427, 23960640, 24477449
- IRF6: PMID 21616633, 21756062, 23434211, 24406682, 21549159, 22079591
- OPTN: PMID 23102097, 23041409, 22658680, 24430487, 20833788, 23087684
- ACE: PMID 24621868, 21081219, 21109914, 23977827, 22781378, 24403656
- ESR1: PMID 24946145, 21092740, 20935411, 24863184, 20175894, 24672186
- CSF2RA: PMID 25004790, 22994391, 22133018, 21127023, 20571429, 21652715
- CYCS: PMID 22385645, 24662464, 23087684, 24845400, 24862003, 20666389
- CP: PMID 19931365, 21932567, 22013952, 21700338, 22315139, 20544301
- HSD17B4: PMID 24476472, 22608440, 23884387, 22414688, 21897291, 24840005
- SERPINA5: PMID 22398674, 24924458, 20877686, 20799102, 21080031
- CFB: PMID 24485690, 21939031, 23880130, 24097392, 24527841, 22624317
- VEGFA: PMID 21673883, 20557677, 24286591, 22233441, 22361917, 21245593
- MTR: PMID 21305732, 23727865, 24577315, 21779769, 24250492, 22508082
- LDHA: PMID 21556398, 23786832, 21351491, 22007868, 20382380, 20351419
- TNNT1: PMID 22497284, 22340118, 24495109, 20185159, 23228715, 23141709
- SLC52A2: PMID 21848217, 24117079, 22678215, 22182498, 21114107, 22363694
- GCG: PMID 23738071, 23275307, 20358868, 20358868, 20593161, 20593161
- BCL2: PMID 20407409, 22069220, 20175894, 23041599, 23573157, 23220246
- LYZ: PMID 22042312, 22946791, 20335946, 21931220, 21525642, 24436007
- MMP9: PMID 24286591, 20079360, 20079360, 20359487, 22344735, 21930289
- GPX1: PMID 21320478, 22429688, 22768654, 23368826, 22525774, 21545313
- EREG: PMID 20337410, 22580137, 21314606, 20331429, 23078274, 20688561
- SLC7A1: PMID 23108643, 23401089, 21346904, 22387141, 20297691, 19504227
- SOD1 (superoxide dismutase 1): PMID 24572362, 21159284, 21437212, 21785683, 22560384, 23105891
- HBB: PMID 23659061, 21842137, 20634335, 23762985, 21089176, 24317516
- HEBP1: PMID 23305329, 22506100, 21844097, 20626588, 21256849, 24534526
- PLAT: PMID 22248305, 23516583, 22533684, 24423343, 23231781, 23231781
- SNRPB: PMID 20698262, 22446054, 22295639, 23994964, 20093007, 21489781
- CASP3: PMID 23523151, 24288650, 20047531, 21931083, 22140481, 20661185
- SCD: PMID 20581210, 24374256, 20880842, 24291256, 21752828
- DLD: PMID 23201528, 21657847, 21159284, 21458773, 22113354, 23323446
- XDH: PMID 24024171, 22138423, 23589565, 21356584, 21530643, 22572914
- GLI2: PMID 22573731, 22573731, 21156214, 23246979, 24613657, 19836459
- ATP8A2: PMID 21851017, 22508451, 22790675, 23440690, 23189149, 20466802
- CYLD: PMID 21446541, 22012947, 23755604, 21947255, 25042621, 20028126
- PHETA1: PMID 24317973, 23648003, 22286267, 21947063, 22626927, 23794341
- CSN2: PMID 23665707, 19661497, 22808939, 23104364, 21478393, 19897617
- SH3PXD2A: PMID 22236147, 22133008, 22520220, 22347219, 20620047, 21146980
- ALB: PMID 22932853, 22872664, 24020705, 20511209, 24490156, 22889827
- PCK2: PMID 20194759, 20207444, 20628880, 20594612, 21455705
- TPM3 (tropomyosin 3): PMID 23514778, 24262839, 22149391, 22149391, 22885820
- PDC: PMID 20492688, 22349191, 21450087, 21174460, 22938600, 20089045
- CYP2C8: PMID 20574135, 24224890, 24477449, 20430047, 20430047
- ROS1: PMID 22880003, 24671163, 21265777, 22366168, 23112848, 19931365
- NDUFA5: PMID 20025616, 22534036, 23292774, 21039609, 20379760, 22514553
- PAH: PMID 22304813, 20555216, 24077263, 19903567, 21176053, 21913504
- ACO1: PMID 23820883, 23806752, 21619925, 23637460, 20971183
- PARN: PMID 23547879, 19911291, 24796773, 23468747, 23757231, 23687728
- DECR1: PMID 22534036, 21128729, 21039609, 23288160, 20185408, 24648520
- SLC5A5: PMID 22166811, 21090606, 24505430, 21545783, 21545783
- PTH: PMID 22142627, 21813378, 21813378, 22677566, 22677566, 24672186
- IL2: PMID 21304405, 22149391, 21372302, 24672948, 20138982, 22879994
- PTK2B: PMID 20825579, 20363881, 24021535, 20721532, 21850534, 24477449
- HBG2: PMID 20946657, 20701008, 21467641, 20559710, 20382380, 20634335
- CAV3: PMID 20363881, 22889827, 22889827, 22279937, 23469284, 24710718
- PI3: PMID 21755577, 23742259, 21243136, 21633980, 24287447
- IGSF9: PMID 21862482, 21571952, 24006285, 21151904, 23214130, 20457585
- AURKB: PMID 24097244, 21139428, 25005229, 20639450, 21945589, 24040130
- PPARG: PMID 22733742, 22650071, 22194326, 24130676, 20137099, 20422371
- MMEL1: PMID 23725684, 23806384, 22487384, 22178413, 23386129, 24558107
- RHO: PMID 23176664, 22571736, 22516760, 20362691, 20884370, 21669199
- MTOR: PMID 21652715, 23583848, 24013410, 21700338, 22307851
- GCK: PMID 19576798, 20022138, 24287447, 23671512, 24031795
- SHBG: PMID 24476472, 23296279, 22414688, 22080223, 21897291, 22124705
- HMOX1: PMID 21081219, 20072927, 23771693, 22516760, 25051682, 24144058
- IFNG: PMID 20666739, 23467990, 21301871, 20138982, 21084063
- DIANPH: PMID 22048724, 20383342, 22047525, 21468648, 23701217, 21854353
- KRIT1: PMID 19783776, 20363270, 21091651, 22965470, 25059564
- COX8C (cytochrome c oxidase subunit 8C): PMID 23947060, 22029434, 23847604, 23200251, 20039871
- MPO: PMID 22809160, 24790702, 23481315, 22619108, 21377850, 23542040
- DDAH2: PMID 22048724, 23656765, 23656765, 20938379, 20938379, 23242603
- CSH1: PMID 22097076, 21644150, 21644150, 21464289, 20804981
- IGLL3P: PMID 22347222, 21785805, 24592446, 20957433, 23179722, 23765348
- KCNJ3: PMID 23063558, 22439573, 19172235, 22344042, 22925862, 24461853
- HPD: PMID 22720619, 23378112, 22702217, 20549966, 23087169, 22462810
- EDN1: PMID 22618304, 22618304, 24776325, 19515062, 21482642, 21482642
- ICAM1: PMID 21102603, 22475355, 20092674, 22810991, 20199183, 22487384
- PNPLA3: PMID 20079360, 21309063, 20919931, 20359487, 19590157, 23453453
- JUP: PMID 24015561, 23145346, 20448102, 21214879, 19449127, 24307252
- PALLD: PMID 20556601, 20931609, 21533775, 22560038, 22226365, 21651761
- NLK: PMID 22108852, 24337990, 24852612, 25037046, 20825004
- EDNRA: PMID 24976759, 20725138, 23797280, 20845025, 24930511
- PMP2: PMID 23729180, 20340110, 24377698, 20961139, 22126259, 24901255
- F9: PMID 22520076, 22533684, 21647559, 20144955, 20144955, 23954692
- EGFR: PMID 24144854, 24630412, 21435385, 24710718, 24710718, 21084063
- PITX1: PMID 21265778, 21265791, 23672496, 23011658, 22683098, 22154972
- MINDY3: PMID 20430631, 24336884, 20170083, 23314813, 21549597, 20870960
- DDR2: PMID 20394470, 22581395, 24799562, 24397687, 20587040, 20522491
- SLC25A20: PMID 20452648, 23213874, 23820008, 21904644, 21586729, 23923792
- ISYNA1: PMID 23393266, 20357019, 24790702, 21404082, 24316703, 21190044
- PRDX2: PMID 22050404, 24643448, 21879558, 20935175, 22564293, 20869219
- GLUD1: PMID 23082824, 23621281, 21333380, 23959165, 23810519, 23893023
- SLC25A21: PMID 22199208, 20938379, 23470627, 23825376, 21908680, 23124191
- SLC17A5: PMID 24829701, 25049524, 22778404, 22778404, 22778404, 22242616
- TAS2R62P: PMID 21593598, 23975886, 23583848, 22968428, 22038092, 23539622
- PTGES (prostaglandin E synthase): PMID 23171554, 23171554, 20065149, 20065149, 21420267
- ATP1B1: PMID 22055212, 23189149, 19937342, 21413151, 20691102, 22925165
- HSD11B1: PMID 22219194, 24160453, 20350618, 20498409, 23135962
- DNER: PMID 22655369, 22783615, 24021870, 20018447, 24205597, 24409466
- ACHE: PMID 22189635, 22431227, 24374256, 24336025, 22507914, 22395955
- MAOB: PMID 22124705, 22124705, 21506390, 21506390, 23192440, 20699087
- SERPINF2: PMID 23360015, 23796643, 24488274, 20023061, 20675441, 21602360
- CYBB: PMID 23288160, 24396568, 21807659, 22015782, 22824065, 22336250
- SPRR2A: PMID 24598862, 24274544, 21635276, 18789548, 19834877
- PR@: PMID 23786834, 21332224, 21708484, 21416526, 20689704, 21752707
- KCNQ2: PMID 24122285, 22458947, 23728713, 24279333, 22589189
- PVALB: PMID 22280411, 23768169, 21605822, 20666389, 22098300, 24928505
- ABCA1: PMID 20639450, 22219194, 22197629, 22982071, 21548916, 22611436
- MMP2: PMID 20079360, 20079360, 21824741, 22199370, 22021555, 22021555
- ATP4A: PMID 22571503, 20133698, 21413151, 23613700, 22956904
- REXO1L1P (REXO1 like 1, pseudogene): PMID 23540584, 24188248, 20604732, 24077440, 24577940, 24580146
- IL1B: PMID 19802525, 20407409, 20092674, 20175894, 20137099, 20199183
- NSG1: PMID 24755637, 24902495, 24253449, 24468910, 24107084
- IL6: PMID 21450100, 20680426, 20680426, 22650071, 22567940, 22475571
- VCAM1: PMID 20092674, 22810991, 24990275, 20921442, 20921442, 22677566
- TP53: PMID 20051252, 22516760, 20499882, 21609578, 21434862
- KRT6B: PMID 23823558, 20336492, 23846159, 24494483, 20067832, 24841126
- CBL (Cbl proto-oncogene): PMID 21123361, 24562305, 24562305, 23208382, 23149826, 20175894
- TAOK1: PMID 24796773, 23834222, 21437212, 22664745, 22079591, 21585385
- AGT: PMID 20414121, 23733546, 21697733, 20706193, 21366648, 22657349
